GO term: regulation of cell differentiation
Species: Caenorhabditis elegans
Database: Gene Ontology annotations
Description: Any process that modulates the frequency, rate or extent of cell differentiation, the process in which relatively unspecialized cells acquire specialized structural and functional features.
Identifier: GO:0045595
Parent terms: is a regulation of developmental process; is a regulation of cellular process
Regulates: regulates cell differentiation
Child terms with annotated genes: regulation of epithelial cell differentiation (4); negative regulation of cell differentiation (29); positive regulation of cell differentiation (73); regulation of fat cell differentiation (1); regulation of myoblast differentiation (1); regulation of neuron differentiation (22); regulation of glial cell differentiation (2); regulation of muscle cell differentiation (17); regulation of cell development (87); regulation of transdifferentiation (1); regulation of mesodermal cell differentiation (31); regulation of stem cell differentiation (4)
Aspect: biological process
Evidence codes: IEA electronic annotation; IGI genetic interaction; IMP mutant phenotype

Genes annotated directly (9):
- cec-4 (Chromo domain-containing protein cec-4): involved in, IMP PMID:26607792
- cki-1 (Cyclin-dependent kinase inhibitor 1): involved in, IMP (occurs in anchor cell) PMID:26506306
- hda-1 (Histone deacetylase 1): involved in, IGI with cbp-1 PMID:9531533; IGI with skn-1 PMID:9531533
- hpl-1 (Chromobox protein homolog hpl-1): involved in, IGI with hpl-2 PMID:16905130
- hpl-2 (Chromobox protein homolog hpl-2): involved in, IGI with hpl-1 PMID:16905130
- kin-2 (cAMP-dependent protein kinase regulatory subunit): involved in, IEA
- lin-11 (Protein lin-11): involved in, IMP PMID:12074555; IMP PMID:12736204
- sma-3 (Dwarfin sma-3): involved in, IEA
- zag-1 (Zinc finger E-box-binding homeobox protein zag-1): involved in, IEA

Further genes annotated to more specific terms (159):
atx-2, bet-1, bre-5, C16C2.4, cdc-14, cdk-5, cebp-1, ceh-18, ceh-20, ceh-28, cgt-3, cif-1, clec-38, clp-1, cmk-1, cnd-1, cpi-2, cpna-1, csn-1, csn-2, csn-3, csn-4, csn-5, csn-6, cyy-1,
daf-4, dbl-1, dlk-1, dma-1, dpy-23, efa-6, egl-43, egrh-1, ekl-4, elt-2, ets-4, exc-7, fem-3, fog-2, fog-3, fozi-1, frk-1, fsn-1, gck-1, gld-1, glo-4, glp-1, grdn-1, gsa-1, ham-2,
hda-4, hlh-1, hlh-14, hlh-25, hlh-26, hlh-27, hnd-1, htz-1, ima-3, kin-1, kpc-1, lag-1, lag-2, let-381, let-765, lim-4, lin-12, lin-22, lin-32, lin-39, lin-41, lin-44, lin-52, lin-9, lon-1,
lon-2, mab-5, mag-1, mak-2, mek-1, mex-3, mkk-4, mlk-1, mls-2, mnr-1, myrf-1, myrf-2, mys-1, nfki-1, nfm-1, ngn-1, odr-1, oma-1, oma-2, pag-3, pam-1, pash-1, pat-2, pat-3, pat-4,
pat-6, pat-9, pde-6, plx-2, pmk-3, png-1, ppm-2, rba-1, ref-1, rig-6, rnp-1, rnp-4, rnt-1, rpm-1, scd-2, sel-7, sel-8, sem-2, sig-7, simr-1, slt-1, sma-10, sma-2, sma-4, sma-9,
ssl-1, sup-17, sys-1, tax-2, tax-4, teg-1, tsp-12, tsp-14, tsp-21, ttx-3, tub-1, unc-112, unc-116, unc-119, unc-120, unc-13, unc-130, unc-15, unc-22, unc-40, unc-5, unc-52, unc-53, unc-75, unc-89,
unc-97, vab-23, vab-3, vha-19, vhp-1, wee-1.3, ZK353.9, ZK930.2, ztf-11
